glial cell projection
Macaca mulatta, Gene Ontology annotations

A prolongation or process extending from a glial cell.

Identifier: GO:0097386
Parent terms: is a plasma membrane bounded cell projection
Child terms with annotated genes: astrocyte projection (10)
Aspect: cellular component
Evidence codes: IEA electronic annotation

Genes annotated directly: located in, IEA (4):
- CRB1 (crumbs cell polarity complex component 1)
- FYN (FYN proto-oncogene, Src family tyrosine kinase)
- GFAP (glial fibrillary acidic protein)
- TMEM50A (transmembrane protein 50A)

Further genes annotated to more specific terms (9):
- ADGRG1 (adhesion G protein-coupled receptor G1)
- ATP1B2 (ATPase Na+/K+ transporting subunit beta 2)
- CLCN2 (chloride voltage-gated channel 2)
- HEPACAM (hepatic and glial cell adhesion molecule)
- KCNJ10 (potassium inwardly rectifying channel subfamily J member 10)
- MLC1 (modulator of VRAC current 1)
- PINK1 (PTEN induced kinase 1)
- SLC1A2 (solute carrier family 1 member 2)
- SLC7A11 (solute carrier family 7 member 11)
